Compound: ISOETHARINE
Species: Homo sapiens
Database: DGIdb

Targets (4):
- ADRB1 (adrenoceptor beta 1): TEND, TdgClinicalTrial
- ADRB2 (adrenoceptor beta 2): TTD
- EHMT2 (euchromatic histone lysine methyltransferase 2): DTC
- VDR (vitamin D receptor): DTC
